# KDM6A (lysine demethylase 6A) (part 3 of 4)

Organism: Homo sapiens
Source: TFLink, small- and large-scale evidence

Targets, continued:
KIN, HUS1, ARHGDIB, DPH6, SUMO3, CRYGC, ADCY6, KAT14, ZNF487, TMEM232, DDX5, STK32C, KIAA2013, HSPA8, PIK3R1, HMGN1, MAMSTR, ODAD3, NXPH3, GGT1, TSACC, DENND2C, BRIX1, GATAD2A, AP3M1,
NDUFS1, ANKRD20A4P, MTSS2, SLC1A4, ZNF234, ACTR8, TRAPPC12, ZC2HC1C, RABL2B, TARBP2, ITSN2, AP2A1, MIIP, SCAND3, KCTD2, LTBR, CCL20, FANCC, DEF6, DHX57, ZCRB1, HSPD1, P3H1, RSPO2, DGKD,
ABCA7, CCDC7, ALG3, ZNF473, COQ8B, HPS4, TAX1BP3, CMIP, ATG4C, RETNLB, SLIRP-OT1, GRHL1, SUPT5H, NGRN, UTP11, RASSF3, CRCP, PRR14L, C8orf88, ZSWIM3, IGDCC3, ARHGAP29, CCDC28A-AS1, TOMM20L, TBC1D5,
ZNF517, KATNAL1, ACIN1, KRT222, ODR4, AQP2, HELLS, BLNK, PYROXD2, CTPS1, ROR1, GLS, SNORC, NTRK2, TIPIN, MINDY3, SETD1B, PMPCB, TRIM35, MTMR1, ASPDH, TRAPPC2B, ZBTB49, PSMA4, IVNS1ABP,
CHIT1, ASAH2B, NFE2L3, RAB42, YIPF3, RTKN, CLPTM1, TRA2A, WDR11, SFPQ, DICER1, RIGI, CATSPERQ, CCDC81, MIX23, CSTF2, FBXW7, DCP1A, PARP2, SGO1, SGK3, TP53INP2, EPS8L1, SLC35A3, YAP1,
BCCIP, ZNF497, ATG2A, NOMO1, PHF21A, CBX1, MPP2, RBM39, ANKS1B, ABRAXAS1, SPATA2, NDST2, STIM2, TEX19, RASGRP2, SLC4A1, SLC39A2, NCKIPSD, FOXQ1, GDPGP1, MRPL11, SDR39U1, ZNF248, NDRG1, RNH1,
SMARCD2, TSPAN17, PLCB3, SCO2, WDPCP, SRPK2, INPP5E, CAND2, GLRX, HDAC7, SAFB, USP5, TMUB1, ZNF85, RPS23, FECH, VSNL1, TAFA2, CNTLN, GALNT18, PANK2, TRIM5, MOV10, MSL3, NEURL1B,
SLC35G6, PALM2AKAP2, CD68, REXO2, ZNF747, SEC13, ZMYM5, DNTTIP2, RASEF, CFAP54, NOS3, MRPL33, HOMER2, MVD, MGAT5B, MMP19, PPP2R5E, IGLL1, CELSR1, EFNB3, MTHFS, BSCL2, ADARB1, COLGALT1, RAB40B,
MAPK9, PDAP1, CDKL3, SELENOP, NAV1, HNRNPU, ZBTB25, MPP3, ZNF783, BRD3, GTF2E1, HMGCR, SNIP1, SLC35F2, AHI1, INTS6, CYP27A1, SPNS2, ERCC5, PET100, SMTN, APOBEC3H, HNRNPH1, SENP6, L3HYPDH,
TUT7, ABTB3, P2RX6, ZNF785, PHLDA3, DIPK1A, GTPBP2, ZDHHC18, KANK1, BUD13, ZNF592, AAGAB, TNK1, AP4B1, BBS5, EIF1, ZNF134, WFDC3, GLIS2, TRAF3IP2, CYB5R2, NOXA1, F8, RTCB, ARMCX5,
GMNC, TMEM63B, RBM20, NDUFA8, CYP4V2, CFI, ZSWIM7, ST3GAL6, TNIP1, ZNF2, CAPRIN2, MATN3, FANCE, NME2, SRD5A1, SIRT5, EPHA3, TXN2, RMND5B, MPPE1, BSPRY, TBK1, MDC1, DYNLT5, PRKCSH,
STARD4, NAT1, SLC22A25, OXNAD1, POP7, CAPS2, PI4K2A, PAQR4, NEU4, INTS7, PMS1, MTRR, CKAP4, HSPB1, FREM2, IL20, PEX39, BUD31, LSM5, TRIM41, RNF186, SLC7A6OS, CPEB1, PAAT, EPS15L1,
HIPK1, FOXO4, CASKIN1, HCN2, ST8SIA6, PRUNE2, SLC12A9, SOX30, KLHL7, SRGAP2C, MEF2B, NRBF2, RTL6, SEC22C, BRSK1, TMOD2, SLC16A2, SNX22, GPS1, TPBG, TMEM106B, PPTC7, ZNF365, DDX6, MYL6B,
NET1, FGD4, TMCC2, MAN2A2, C6orf62, RAB6B, KTN1, COQ6, TTLL4, TRAV8-4, RAB5C, NTHL1, ZBTB4, RSU1, ZNF10, B3GALT6, NTRK1, SREK1, PPP1R16B, CTH, KHSRP, XRCC2, OAZ3, ARFGAP3, FRMD4A,
ZBTB35, TTF1, KIF27, PRKD2, TRMT61B, SLC39A8, TMEM165, NEK7, COX8A, AIM2, ANKRD9, REEP5, EXPH5, HSPB8, FANCA, PIP5K1B, LRRC46, LRRC41, SLC66A3, STK38L, ZFAND3, MLLT3, FDFT1, YIPF6, NPHP1,
ZW10, CERS6, ICE2, PTTG1IP, ZBTB45, PRR36, FBF1, PEX1, NUDT8, LAT2, PARP3, TPH2, XYLT2, ZBTB5, WDR83OS, LRRC57, ANKRD23, GLI3, SIMC1, RUSC1, MT-ND6, ITGA7, STEEP1, CPSF1, WASHC4,
PSMB6, NEB, GPSM3, ARID3A, GPALPP1, TMEM234, MLXIPL, KCNA2, ATP6V1D, KLC2, PTP4A1, YPEL1, ATOSA, NAA35, LYAR, DYNC1H1, CD2BP2, SFR1, MROH8, NEDD9, UBE2D1, CAMTA1, THAP9, SELL, HPCAL4,
GABPB1, CDC25B, CFAP263, CCDC90B, NUDT7, LHFPL5, USP4, CEP63, CEP89, KPNA2, HMGN4, NIPAL3, CERCAM, AGR3, ACTL6A, ZNF506, FAM135A, RHOA, TONSL, KANK4, NHLRC1, SFXN3, BICRAL, DPP9, PDZD9,
WSCD2, NDUFB9, IL23A, TAF15, POLE3, FBXL13, POM121, PIK3C2G, PHB1, SLC25A23, LRRIQ1, FAM227A, RUNX1, VPS13C, FKBP15, BIN1, CYB5R4, GMFG, PAK6, SLC6A20, RFX2, ZNF133, SSH3, TCIM, PSMB4,
TM2D2, CLCN7, ZNF721, SLC16A3, CLUL1, CYBA, MYO6, ING2, YTHDF1, NUMBL, SLC43A1, TM9SF1, HTATIP2, PTPN22, ZNF66, FBH1, FRMD6, ZNF100, PLD5, CAPZA2, CCDC43, TMC1, MTSS1, PPP6R2, FGF12,
RIN1, DAP3, KHNYN, LAD1, CIPC, PAN2, LSM4, NSA2, BMP7, UBE3D, FAM229B, YWHAB, NFXL1, LAMP1, LSM11, PPT1, KIZ, RNF2, AVIL, YJU2, TRIP11, ZFP90, NRP2, COG6, WARS1,
SEPTIN2, CLDN3, SLC34A1, NSD3, FOXJ3, SLAIN1, TERB2, IL1RN, PER2, CRISPLD2, KIF3C, AP2M1, ZNF774, GOLPH3L, PPP1CA, SH3BP2, WBP1, CCDC28A, CHLSN, OTUB2, CRHR1, HSPA9, ETFA, CCDC9, FAM193A,
MIA2, ZBTB11, STRN3, SNAP47, CADM2, FADD, NEURL3, ELF1, ZNF786, PHF8, GALNT10, YIPF1, RNF34, RPL6, TUBGCP2, PSAP, USP14, NFU1, LRSAM1, GREB1, ABR, CHAMP1, BMPR1B, PNPLA6, NDUFS8,
GNB2, DHTKD1, ATP13A3, CD48, DDB2, C4BPA, PFKFB4, MAPK6, CORO2A, ZNF852, CDC42EP1, MRPS24, LYSMD3, C12orf76, BLCAP, ZNF664, AGT, RPS6KB2, CSTF2T, LIN28B, TOGARAM1, RAMAC, ST6GALNAC4, KLHL3, INPP5F,
TAPBP, ACAP2, NEK10, PRKCZ, CHP1, ACLY, NOLC1, ZIK1, PTPN21, SYNE2, SSTR5, POLRMT, LPIN1, ALPL, SRA1, STAU1, NDUFS3, SACK1F, ZBTB18, PIK3C2A, CFAP298, PPFIA4, TINCR, LETM1, ZNF367,
TMEM181, APOBEC3B, TSGA10IP, FZD6, ARFIP1, RGS5, CCDC13, ZAP70, CCNB3, BCAR1, UPK3BL1, MTA3, B3GLCT, MYO5A, MACROH2A2, ARIH2, SETD9, DNAJB5, CDC42EP3, CLINT1, ID1, TSLIG2, TOMM7, PDCD7, NPLOC4,
CCDC40, ITCH, ALDH18A1, MTHFSD, ADK, MRPL30, CASP7, ATXN7L1, LRRC37A3, RRAS, DNAJC13, MKRN2OS, BAMBI, COQ7, GLCCI1, BBS2, WDR5, COPA, MINK1, DUSP23, CCDC181, BRI3, AACS, DLG1, MTCL2,
JUP, DHDH, DTNB, IVD, NVL, PPP5D1P, TOX, FHIT, DCAF17, PUSL1, C4orf33, SNW1, SRRD, WDR33, RAB11FIP1, PDPR, TM7SF2, FGF20, PLEKHG6, TULP4, CCT7, NOTCH1, TAF1C, C16orf54, HES5,
RFC3, ADGRL2, UGDH, PIN4, MTFP1, SPAG8, ACTR2, CAMKMT, TRAFD1, MDK, ZNF142, ANKS4B, ERBB3, TUBB8, LTN1, CDC16, PTGER4, PTPRU, DPEP3, FBXL12, KCTD14, SMDT1, FAM216A, DENND4C, NTN4,
TSPAN4, HUNK, S1PR2, SNRPE, TMC8, NDUFB8, MED13L, MAGOHB, CLCN4, HSF1, CBX7, HERC6, ANO7, BDH2, LRRCC1, RSPH9, COMMD5, USPL1, ASB10, PCSK1N, PEBP4, TM2D1, POLD4, TMC6, PUDP,
MGMT, CCDC191, MTUS1, CXXC5, POLR3A, HRH2, SLC5A11, CSDE1, SPAST, ELAVL2, MT-ND5, PPL, IL17RB, TOP2B, HNRNPA2B1, CCDC150, CDC6, ZNF488, MDN1, WRNIP1, SUPT7L, CWC27, NUP153, GNPDA2, ZBTB7A,
DENND1A, FOXI3, IFIT1, ZNF319, WDTC1, ARHGAP26, SHANK2, RSBN1, USP12, PCDHB2, PTPN9, MUS81, HDDC3, ZNF853, GSKIP, ANKRD50, CD300LG, MRPL46, SLC39A14, TRAPPC1, ITIH2, NUDT1, APLP2, ARFGAP1, PUM3,
SGF29, UBTD1, GAB1, COG3, TOMM40, ADGRF4, APOL3, SULT2B1, CYCS, HMOX2, IFT38, GYPB, ALDH4A1, LST1, NLRC5, SKIL, CCDC78, ULBP1, IQGAP3, ARRB2, COL4A6, GDAP1, ELF5, IL37, MCUB,
TNS3, RNF225, ADAMTSL5, SGPP1, C1orf210, TRMT1L, ZNF181, CCDC125, ZWINT, ATP5PF, TOP1, SEPTIN10, ACTR1A, C6orf141, NIFK, SLC30A10, MSL2, NIPA1, SUB1, ZMYM2, KRABD5, NPDC1, CENPM, AFF1, CLPTM1L,
CSPP1, WAS, KAT5, ZBTB17, SH3GLB1, ATP6V1C2, DTNA, KMT5A, PRDX1, ACAD8, TBC1D14, PRPF38B, SUPV3L1, KDM6B, ERCC2, ANXA3, PRIMPOL, RFX1, CEP15, GDF11, PTMS, RNPEPL1, TFAM, HNRNPUL1, PPHLN1,
WDR93, TMEM248, ZNF793, TBC1D24, CLASP2, FYTTD1, ZNF43, APOF, PPP1R3D, SPCS2, HDAC1, ANKEF1, PFKFB1, SNX29, INTS10, TIGD1, UBE4B, TRPT1, THAP11, PARP15, NTNG2, CCT4, PRRT1, HENMT1, TEAD2,
RPS6KA1, TENT4A, ZNF525, ATP5ME, SRP9, ATXN7L2, ERCC6L2, ELOF1, WDR43, TEKT2, EBF3, FMNL3, KPNA1, GAMT, SCARB1, VKORC1, LIPT1, APOL4, GPAA1, CBLN3, GPD1L, HEXIM2, PPP2R5C, DZIP1L, HSBP1L1,
DBNDD1, XRRA1, SERPINB1, RNFT2, DECR1, ADIPOR1, RANBP9, ZNF878, HIRIP3, C14orf93, ZFP82, NFYC, VAV2, SKP2, ZCCHC9, FNDC3A, PRKCQ, C19orf53, SOX7, SOWAHB, CNOT8, JOSD2, CERK, CDH10, ZNF674,
COPS7B, AQP8, ZNF28, GPR108, CARD14, PPP1R18, VAMP1, DNAAF4, HLA-DPB1, NEDD8, PNPLA3, LNPEP, LANCL1, CBLB, TMEM168, COX7A2, PFKM, ERGIC1, ZNF621, USP42, MARCHF6, NIF3L1, BPIFA2, AHSA2P, GNPTG,
RGS9BP, TBL3, FAAH2, ELAVL1, CDC26, FNDC5, MYCBP2, HAUS1, RAB36, NACAD, FAM193B, WDR19, SMARCD3, NUP214, MIER2, MT-CYB, ENC1, STXBP5L, GOLPH3, F2, WSB2, DTHD1, DYNLT2, RBM45, DIAPH3,
ADAMTS17, EIF3D, BLOC1S1, RAD9A, MAP4K4, CMTR2, FLNA, GDPD1, RNF41, PSTPIP1, RFESD, LIMS1, TRERF1, PRSS50, MROH6, SIL1, HIP1, ESPN, PGAM5, PLAUR, ANGEL2, HNRNPUL2-BSCL2, RIPOR1, MBNL3, CMAS,
SH3BGRL2, CYP1A1, NEK5, SMIM26, CENPK, SDC1, HPS3, DRC5, BMP4, POC1B, DAND5, PSMC6, NCDN, RPS6KA6, ZNF205, CHST12, MPDZ, HMCN1, LSG1, TTK, EDF1, TNFRSF10C, IFT140, NFAT5, AKAP3,
STK32A, MAEA, RAPGEF2, MGAT1, MYL6, RUNX2, CRYL1, DFFB, SETD7, PPM1E, SMYD5, PDE2A, PURB, SLC10A3, FPGS, FRMD3, HYPK, EIF4E2, OSBP2, SLC27A1, SHLD1, NHS, DVL1, SMIM8, IFT54,
NEURL2, MSL1, RPL8, CDC25C, PSMB9, IGSF1, OGT, SH3GL2, EED, ERBB2, KCNJ11, ANKRD44, ADAM10, WAC, LCA5L, DDHD2, AHSP, GOLM1, CDK17, PSMA1, PDHB, NUCB2, ELF3, DFFA, ATF7IP2,
NDUFA9, DNAAF3, LARP1, P4HA1, SEC16B, LOC102724560, ALG14, IARS1, KCNQ2, HPS6, DGUOK, ABCD2, SEPTIN5, RIOX1, CDKN1A, FAM221B, LRRC74B, VAMP2, PSMF1, NSRP1, DENND5A, HDLBP, ATF4, PCLO, ZBTB33,
RIPOR3, H2AC11, ARNT2, FAM234B, ARL2, PITX2, SNRPD3, ZNF574, RSAD2, EEF1A1, RANBP1, GNE, POLDIP3, SPECC1L, AMPD2, ATG10, ZNF625-ZNF20, FBXO15, DOCK7, AGAP3, RPL12, TARS3, RSF1, ANO8, PDSS2,
KAT7, NAGK, MPLKIP, ZNF24, CCT3, PPP1CB, GRIFIN, YME1L1, CABLES1, UPRT, VTCN1, DKK4, COA5, EHD2, H2BC12, ARFIP2, TJP3, LPIN2, NXNL2, SEMA3A, NDFIP2, ADGRE3, BTAF1, LRRC7, ZNF776,
RBM23, C5orf22, CCDC183, CCNG2, PAEP, WDR24, POP1, GET4, TARS2, EXD2, OTUD1, CSTF3, CHAF1B, NOP2, STAG2, TMEM185A, GABARAPL2, TRAPPC2, SMC6, MTX2, RFX3, IFT88, CKS1B, ABI2, MRNIP,
WASF2, CDT1, RNF128, EHBP1, KCNA6, RXYLT1, EGFL8, LAMTOR4, THOC7, TTF2, EPHB3, SELENOH, RPL35A, PGGT1B, PLBD1, CFAP20DC, SRSF1, NAB1, HPDL, MIDN, BORCS7-ASMT, ADORA2B, C1D, SYNE1, MFGE8,
LYRM4, ATP5F1E, NBAS, ANKRD36B, SP1, SHKBP1, SEPTIN3, NECAB2, SDC4, HOXB5, SUN2, EVA1B, XIRP2, GABRB3, PICALM, CPD, TNIP2, PPP4R1, RINL, PITPNC1, KPNA5, MYOM1, ANKRD13A, ZNG1E, SGTB,
CDC25A, CELF1, FICD, MISFA, NAA16, ZNF433, NCOA5, SPOCK1, SSH1, RAB8B, SNX2, ZFP28, UBAC1, HSPA1A, SNAP29, EPG5, SMAD3, SS18L2, SCGN, SLC2A8, PGRMC2, LMBR1, EIF3F, RBBP6, LMNTD1,
PPP1R7, NKTR, SPRED1, HMCES, GPS2, B3GAT1, NUDT13, DEPDC4, INCENP, UQCC3, DLG3, GAREM1, NDUFS2, CRISP3, DDOST, RTL5, ZFP1, ANKS1A, SPATA7, CENPA, SLC38A11, EIF4G3, H2AC7, PMEPA1, RCN1,
USP15, CPTP, TBKBP1, GCH1, FBXL20, SLC7A9, MYB, PAK4, RRM2, CSNK1D, NRF1, DUSP13B, SAR1B, SC5D, ASMT, MLLT10, TFEB, PRICKLE3, HEXD, DLGAP4, TAPT1, API5, ZBED4, ZNF620, SMARCE1,
SKA3, TRIM16, EFHD2, MYL5, PGR, FNTA, DGCR2, ERAP2, RABEP2, OSTC, RNF149, ARNT, DHFR2, HAUS3, ANKRD36, FDX2, ADGRE1, TSTD2, MBIP, MEP1A, CENPC, FAU, CFAP36, SMPD4, PBX2,
PLEKHA6, BCL10, RER1, DSCC1, DLG5, NGEF, GTF2F2, CLN6, ROBO2, PNPT1, XCL2, CDC42EP5, B4GALT5, MMRN1, OXCT1, RECK, PRSS33, EXOSC4, MASTL, BATF, CLUH, CUX1, MTG2, IMP3, TP53TG5,
RPA3, EPAS1, TRMT11, FOXO3, BKGD, ASTN2, STRA6, NUDT19, DECR2, ZFP2, ATP6V1G2, IL17D, BORCS8, ZNF696, GPSM2, KDM5A, FNTB, PPM1L, ARHGEF16, ZNF678, PLEKHA1, ABCF1, NPW, PCYOX1, SLC27A5,
PCSK7, COG7, FTSJ3, NRXN2, SEC31A, CHCHD4, MYEF2, SLC35F1, MAST2, HEY1, PNKD, E2F7, ZNF75D, DDX54, TGFB3, WDR27, UTP20, ZNF558, CHST8, SWAP70, ERCC6, ZNHIT1, DOK4, RCOR1, OAT,
SIAE, TRPC4AP, GLRA1, HMGCS1, USP49, TMEM245, ZNG1C, MOCS1, NUTM1, MPHOSPH6, TIMCC, COL11A1, RAB8A, TEX261, PRUNE1, NIPAL1, ZNF146, CACNA2D4, MRPL49, RBM15, ZBTB20, LAMTOR2, RGS20, SUMO2, C12orf60,
HOXA5, RASGRP3, OPHN1, ENTPD5, SEMA7A, ITIH1, OXR1, IRX5, BAIAP2, TSPAN7, YY1, UTP23, FKBP11, UFC1, SMARCB1, UBXN7, IRF2BP2, DHRS3, LRR1, C1orf53, GET3, ARMC1, GPANK1, SLC67A1, GTF2IRD1,
SLC16A5, DHX36, TBC1D10A, MYNN, ACVR1B, SPON2, RSBN1L, MMUT, CT45A1, CDADC1, STK17B, SREBF2, SNRNP40, EEF1AKMT2, NPNT, ATOSB, ANKRD6, TNRC6C, DLX3, ATP6V1C1, DERL2, RIOK2, POLR2I, ABHD16A, ATXN3,
PPIL2, PAPOLA, NUP54, GAS2L1, MISP3, ZNF691, PLK3, ELAC2, DCAF16, CHD8, CYP4F12, TIMM29, C4orf46, CCS, KCNJ16, LIPA, TFIP11, CNPY3, CRNKL1, TTLL11, APBB2, KMO, SPACA6, EIF4G1, C2orf15,
LRRC20, RHCE, NDUFAF4, UNC119B, CPOX, CELF3, FAM81A, MTIF3, BECN1, GUCD1, EPB41L4B, BLOC1S5-TXNDC5, PDK2, MRPS14, HDHD3, RECQL4, SNX6, DEXI, PCDHB13, KIF2A, CRIPAK, CASP10, GRB7, AMOTL1, MEX3C,
MRTFA, STMN1, TADA1, ATG9A, PLB1, POLG2, RNASEH1, CHRNA4, CD3E, HTR7, WNK2, H2BC5, GIPC2, CFLAR, VOPP1, MED31, NOTUM, PRXL2C, RAP1GAP, ZC3H14, ABCG1, METAP1D, NKAIN2, ARMC3, CACTIN,
PTGFRN, TCF19, ARHGEF28, TGM4, SHOC1, AVL9, DTD2, SENP7, ZNF571, CDPF1, OXLD1, SLC25A13, ZFYVE26, LRRC8A, NKAIN4, PPP1R3C, NCK2, SPRY1, NT5C3A, LRP8, EYS, PXDC1, ZNF180, FKBP8, PPFIA3,
MYSM1, PEX11G, ZBTB22, ZNF292, P3H2, TAF8, ROBO4, CEP43, SULT2A1, FAM111A, MANBA, OTOP2, ATP1B3, RB1CC1, TXNRD1, SETD1A, ZNF30, B3GALT5, BACE1, PHF20L1, CEP170B, USP13, MTRES1, UBE2A, CES2,
SPSB2, WDR25, ATP6V1E1, TJP2, MDFIC, RSL1D1, ZNF710, NT5DC4, GNAT1, CTDNEP1, LENG8, ZNF107, TRIT1, MRPL34, RPS10, TLN1, VSIR, ARHGAP12, COMT, FEN1, TGFA, TRMT61A, C12orf57, TMSB10, B9D2,
FHIP2A, MTIF2, SERAC1, C3orf38, FAM3C, UBE2H, CSHL1, RAB39A, UNC50, ZFP36L1, KIF17, GON7, GULP1, JUN, GPR137C, TTC27, HOXA1, PCID2, VPS41, YEATS2, POM121L2, CEACAM21, CIP2A, RFT1, MRPL13,
ZSCAN26, TAF6, CSRP2, KIAA1671, CD80, EP300, PELO, PELI2, AGTRAP, GPD1, TSLP, PIN1, PCSK4, REPS2, EBNA1BP2, TBC1D22A, ZNF503, PIGS, SLC39A4, SLC1A5, HEXIM1, SALL1, HLA-A, DAP, RELB,
MRPS30, NFRKB, L3MBTL3, TSFM, TUBGCP4, PRDX3, CDKN1B, PIM2, LIPT2, TRIM16L, MGRN1, SLC35H1, BRWD3, NSMCE4A, TRAV13-2, RAB35, POGZ, ZNF136, ACSL3, CCDC127, DEF8, SEC31B, AKAP17A, GLYR1, MAGI3,
RNF5, PTGR1, CA11, GET1, EHF, MARCHF2, SH3BP4, NUDT9, HIPK3, SMARCA5, OBSL1, ATP6V0A4, LPAR6, MSLN, PPP1R12B, RHAG, AGBL3, USP10, SLC35A4, B4GALT7, CEP76, CPEB4, MUC20, CD55, SLC25A17,
WTAP, MEGF8, PRSS45P, SUN3, SF1, CXCL17, ZFPM1, RUSF1, GCHFR, C6orf136, PPP2CA, CDK2, HBP1, MGAT3, HERC1, AMOTL2, ST3GAL2, RAB44, FAM8A1, SFMBT1, PPP1R3E, RBM33, CCNG1, SULT1A2, UBAP2L,
SNAPC4, PEX7, FAM76B, RANBP10, CMTM3, MKRN2, SYVN1, CBFA2T2, ZMYND11, F13B, LRRC36, C21orf58, KRI1, SIGLEC15, SMPD1, LRRC25, SLC28A1, NXPE3, WASHC3, CENPB, WBP1L, SLC31A1, SRARP, PAH, NAXE,
TMEM140, IFT70A, LZTS2, ZNF350, TMEM135, BRCA2, DPM3, PALB2, ZNF395, RGN, RRP7A, FAM220A, COPS5, ZNF84, VSTM2A, RNASEH2B, SRGAP3, ERI1, TBC1D4, HOXA3, CHM, PDK4, LRRC1, TINAGL1, CEP250,
RASA3, CD72, ERO1B, CKAP2L, AGPAT5, IGSF23, KRTDAP, GDPD5, GRIN1, THOC2, EEF1B2, PSMC3IP, FLI1, DGKZ, ZNF609, SSR1, RUVBL2, RELT, FLACC1, HNMT, ESYT3, GUCA1C, SARS1, NDUFB4, IGLV3-19,
SHARPIN, SPECC1, TYRO3, AIF1, CREB3L2, RIOK3, ATOX1, VMP1, NSDHL, JRK, N4BP1, UBE2R2, CARMIL2, ZNF347, YWHAQ, DLX1, FAAH, CEP170, TNNI3K, LAMP3, KCNMB4, HYDIN, YIPF5, DCXR, DNA2,
SDC2, SYBU, GNB1L, DCLK2, IGFALS, RNASET2, GJB3, FAM32A, PPP2R3C, ZNF526, UBXN2A, TNFRSF11B, MEIOB, KIAA0513, SOAT1, ZNF257, TEX2, NR4A2, NMD3, SKIC3, ZFC3H1, LTAP1, MVK, HGH1, FHL2,
HAUS6, SLC25A39, RPS4X, SLC7A6, NRSN2, SEC24B, CWC25, SERPIND1, SORBS1, TSPAN6, RLF, DMAP1, UPP1, FLVCR2, TM2D3, PSME2, BIN2, IRF2, GTPBP6, MIDEAS, RDX, CISD2, ZNF777, MSH2, TDG,
LPCAT3, KCTD18, ACY1, STAG1, ASCC2, ZC3H7A, DENND1B, THAP5, ANKRD42, EPHA1, GSDMD, EXOSC7, C3orf86P, IL5RA, DCUN1D2, DLL3, EYA3, GRK5, RUBCNL, ABITRAM, IGSF3, MAD2L1, ATL2, GALNT2, PRKAG1,
RTL10, CENPN, LRRIQ3, STIM1, POP5, PTPN14, LATS2, CDCA5, FN1, ZBTB7B, ATP8B2, STRADB, ZNF780A, PCCB, TWIST1, RIPK4, C11orf68, PHKG2, MRPL10, HECTD2, TMEM105, UBAP1, PEPD, TOP3A, STRN4,
EME1, EME2, UROD, SLC25A4, PIPOX, GDF9, SLX4, TRPV4, POMGNT2, HMGB1, ARHGEF3, ELP4, SLC25A19, FUT5, CCN1, RANBP17, CNEP1R1, PRAF2, ADORA2A, MED18, SAP30, NAA20, UFSP2, DDIT4, DYNC2I2,
MCTS1, CIRBP, ENPP2, PDE8A, MLH1, HAUS4, SHFL, IL1R1, RTN4IP1, CASR, LMF1, OLFM3, ERH, HNRNPH3, PLAC9, DXO, GLB1L, ZC3H15, HOXA9, SDHAF1, LCLAT1, BLM, WFIKKN1, GDAP2, CTXN1,
HLA-DQA1, SCN4A, KLHL17, METTL18, NOX5, CIC, SEMA5B, CSPG5, EYA1, PARP9, TMC7, ZNF845, DERL1, PCDH1, PBRM1, RPSA, ARHGAP32, DHX8, VANGL1, PPP1R12C, METTL27, CD70, NR4A1, NSUN2, SAAL1,
SRRM2, R3HCC1L, SMLR1, ANK3, DRD1, C11orf71, WASHC5, TAF3, LIN54, MTRF1, MOSPD3, STK36, HFM1, ELL3, BAZ1B, FOXJ1, TMEM116, ADGRA3, STAT6, ZNF768, ZCCHC10, ATPAF1, CDKN2D, ACBD5, OGA,
PRAME, C3, TMEM97, FZR1, CNTFR, ISCU, C1orf35, SLC35C1, SIRT6, PPP4R3A, SLC38A1, SLC15A4, SLC49A4, SPTA1, ATP5F1A, NELFA, SLC32A1, HCFC1R1, NBEAL2, EAPP, SMU1, TCP11L2, ESRRA, DNAJB9, ARPC1A,
NT5C2, SCP2, SMIM10L2A, BRD9, MOCS2, RTL9, RAD54B, IL17RD, SMURF2, AKR1D1, IL9R, NUDT4, MYPOP, MSANTD3, CAMSAP1, ARFGAP2, KDF1, RTL8A, TRGV9, RAB11FIP2, TFF3, FRY, RAB6C, AARD, AIRIM,
RRAS2, GINS4, MED21, IFI6, MUC13, ABCF2, ING1, DHX30, PPP2R5A, MNAT1, HEXA, PIP4K2B, LIN37, CRIP2, ESYT2, DENND2B, SOCS1, NPTN, EIF3G, SEPTIN8, ZNF324, FAM184A, CLIC1, NETO2, ORMDL2,
SAT2, ANKRD24, FOXO6, ZNF565, NADK, HDGFL2, PPP2R1A, VEZT, PDZD11, SLC35A5, SNRNP200, MED25, ZBTB26, LIFR, CIROZ, WTIP, PIH1D2, GSE1, RIBC2, ZNF781, MXD1, EEF1G, FASTKD3, AMZ2, EPB41L5,
PLD3, XIAP, CDK9, DYNLL2, NAPG, TTC17, COX5A, PROC, TXNDC17, PACRG, MARCHF9, BLTP1, ARSA, KDM2A, STAT5A, DMXL2, CDKL4, ERN2, IL6ST, EEFSEC, KCTD10, NMNAT1, CWC15, SDF2L1, PLD1,
UST, KLHL27, DHPS, MGAT4B, ZSWIM9, BLTP3B, CEP290, IL3, STIP1, TTL, FBXO16, BRIP1, LEO1, ART4, NPM1, TRIM8, PSMG4, AANAT, SPSB1, BNIP3L, MYL9, FBXO44, PPIC, GLYCTK, PMM1,
RAD23A, STX4, LRRC61, ZCCHC8, TSC2, PRKACA, GPATCH11, GLA, PBX3, ERC1, P2RY10, CALD1, C8orf76, TSPAN32, H2AZ1, BICC1, NMRK1, H2AC12, SAP30L, UBE2F-SCLY, RHEB, LIME1, IFI27L1, RBM4, ANGPTL8,
FURIN, NUDT21, KCNK5, LAMA2, ULK2, PLXND1, UBE2W, EFHD1, CFAP74, CHPF2, PPP1R14B, SYNGR2, LUZP2, INAVA, EXOC3L4, IL7R, UTRN, FPGT, KCTD15, PREPL, NTRK3, STXBP3, CHCT1, PFDN6, LRRFIP1,
APOL2, LYRM1, ARPC5, RPL9, FCHO2, MYADM, CALM1, ZRANB3, SLCO2A1, SYNRG, MTDH, FLOT1, SLC25A16, CYLD, SLC7A8, NFATC1, GPD2, RGL4, CEP55, NEDD4, POLR3H, DPCD, CD99, LTBP2, TPM2,
RASSF7, SLCO4A1, VPS52, ZNF570, ARHGEF26, LRRC75B, GLG1, GRIN3B, MX2, SAMTOR, PAPSS1, EXOC5, ANKRD37, CCDC86, MINDY4, SCNN1A, ARRB1, MED9, UVSSA, ALG1, ERCC8, N4BP3, TMEM47, COG4, UBE2O,
IGHMBP2, RPL13, SDF4, EFR3B, H2BC26, UHRF2, CLIC4, RNF123, PPM1B, SULT4A1, DNAI1, APELA, NOP14, RPL31, ARHGAP19, FIP1L1, AIMP1, FAM168A, IGF1R, NCSTN, DOK7, SERINC5, CFAP184, AEN, PAK1,
GRHL2, CATSPERE, IRAK1BP1, ZNF813, ARTN, AGTPBP1, TIPRL, SLBP, HCFC1, RAVER2, P4HA2, PTCD2, POC5, DGKG, MARS2, NIPSNAP2, UBL4A, IK, MYO1D, C19orf47, ALDH1L2, ERAL1, VPS18, EMC7, HNRNPUL2,
SH2D5, LAIR1, ZNF253, PSMC1, CLEC2B, PELI3, UBTF, MST1, ELP1, TIMM17A, ASXL1, JAK3, DDR1, ZNF7, SRSF3, ICAM4, NDUFA10, LRP2, LARP7, MLEC, GNL2, GLT8D1, LRRD1, PEX10, ARHGEF7,
XRCC4, PLEK2, XPO5, FSTL3, GSS, PRR5L, TNS2, P4HB, DUSP9, PLAA, ESRP1, PRDM15, ZNF614, HMBS, ANXA5, TMEM67, SLC35E3, WDR76, FAM162A, LGMN, TNFRSF1A, EIF1AX, INIP, BAD, PCDHAC2,
NOD1, LIN52, CDC42BPG, KIAA1328, MED24, STON2, AOPEP, NELFCD, CACFD1, TRAK2, BNIP2, SS18L1, SON, DCAF11, CSNK2A2, NPEPL1, SH3BGRL, TP53I3, BMPR1A, JMJD4, EIF3A, ITGA5, LGR5, RRP36, TPCN1,
CCBE1, CDKN2AIP, PCTP, DPYSL3, RPS13, SRSF9, CCSER1, RASD1, CENPU, LAMB2, KLHDC2, SUPT6H, CNTN2, WDR3, PIGF, FER1L5, SPATS2L, RDH14, SPRYD3, CD274, WWC2, RPL17-C18orf32, KLK10, MFF, DNAJC7,
DLST, CCNP, TRIOBP, PDIK1L, SSB, PLPBP, ERGIC2, MACO1, OSBP, GM2A, GBX1, TNIK, GLMP, RNF103, RIPK1, H2BC15, DTYMK, LACTB2, XRCC1, ASGR1, POLR2G, ZNF682, TMEM203, GSTO2, DHX40,
MRPL28, SMCO4, PPP1R12A, RPS8, NUDT3, ZNF605, EHD3, LITAFD, TK1, ZNF251, RPS15, POLR3B, AHNAK, GNG7, ZNF511-PRAP1, ACSM2A, TMEM263, MAPK8IP2, GMIP, EIF3I, CYRIA, DNAJB13, RPL36A-HNRNPH2, RPS11, CORO2B,
PDCD2L, NSUN6, PKN1, IL10, RNASE11, KCNG3, ZNF414, FBXO21, ANXA7, ZNF451, PDLIM2, MCF2L2, ARHGAP24, EEF1AKMT1, LGALS3BP, ZMIZ2, NCAPD3, KLF3, C8orf82, POLR1D, C2orf81, SNRPA1, RHBDD3, VGLL4, CERS5,
PYHIN1, TCEA2, SMCHD1, IZUMO1, PPP1R2, FBN3, MBOAT1, PIGT, GANC, TRIM14, SULT1C2, FADS2, SCYL3, GADD45GIP1, EIF4B, COX4I1, BLTP3A, TBC1D16, GPRC5B, GOT2, FAM241B, ARHGAP44, POLR3E, PHACTR4, NFS1,
CALY, WNK3, KPNA7, ZGPAT, TCHHL1, FAM161A, S100Z, SDHD, PI16, TTBK2, GPX1, MAN1B1, CFAP91, PIR, IGF2BP1, PPP6R1, LRRC17, CHRNB1, PTBP3, RGS12, GFRA2, COXFA4, MRPL43, PACRGL, HERC5,
PPP2R5D, ALKBH8, RANGAP1, SLC35A2, ZNF763, SAMD13, CASTOR3P, DTX4, BRD8, SMIM12, NOL6, ITGB3, TSPAN13, SSR4, EHD4, POU2F2, ASDURF, PHC2, METTL8, LOXL3, NTAQ1, ZMAT5, ZZZ3, ORAI2, IPO11,
PTCH2, UBR1, ITLN2, KDM8, NHLRC3, AUNIP, KIF16B, NOM1, ACTR6, CASP2, USP27X, RWDD1, SLC30A9, HTATSF1, HHATL, BCAP31, COMMD10, KCTD21, HACD4, H2AX, HSF4, SHCBP1L, ZMAT1, ERGIC3, NPRL3,
GPATCH4, ULBP2, TASP1, NDUFAF3, ST13, CXorf38, PPIL4, SYT5, BIRC3, GRPR, PCDHGB6, RMC1, PKM, CRACDL, C16orf46, PEX14, CYP24A1, MANBAL, COPS3, CROT, CRAMP1, AP4E1, RASSF4, AMBRA1, MRPL9,
NUDT5, KIF13A, ABHD17C, CBY1, IKBIP, CAPZB, CHCHD7, ZFYVE19, SNX10, BCR, GPR21, WNK4, ZNF585B, MYOM3, TSPYL5, MALSU1, KREMEN2, DNAJC12, ACSM3, ZNF547, TCEAL9, VPS29, BMS1, ZNF699, GOLM2,
NUP85, GLT8D2, ZNF18, SPIDR, RARS1, NLRP14, BAP18, SFRP4, CTNND2, KIAA0232, LANCL2, EMG1, H4C1, GHITM, PDGFRA, SRSF7, ATP11A, NEK1, CDC7, LRRC8E, AKIP1, ARK2C, RDH13, FAM131B, MARK2,
USP3, ATP6V0D1, HTR3A, ZNF837, NOD2, IKZF5, TSPAN12, RUFY4, ANP32A, ORAI1, APOBR, DCTN3, NAA30, CDC40, IGSF9, AP2A2, CHMP2A, PLEKHG4, POLR2B, PDIA5, GARIN5A, KLHL24, PSMG3, ENY2, CCR1,
TCTN1, PRR15L, CFAP70, CDIPT, PIGBOS1, GLRX5, SAXO2, CEBPZ, UCHL5, CAPN1, ELOVL1, RNF139, CCDC3, SPAG7, RAB32, KIFC1, CDC123, EIF4ENIF1, AP3B1, DNAJC2, KCNC2, IPO13, CMC2, SPRY4, PHB2,
SLC51A, TM7SF3, ETV6, ZNF213, CAPRIN1, RTEL1, NUP43, DSC2, TMED10, ZMYM1, RETSAT, ADIPOQ, GATM, ZBTB12, SCAP, SVOPL, RPS16, HIF1AN, DTWD2, PARPBP, CAB39, DHRS7, SPTBN4, NMI, PANK3,
CLDN23, CNPY2, PTGS2, CARS1, ATE1, ADORA1, CDKL1, HIGD1A, ALDH7A1, SOX12, GVQW3, ZNF865, RUFY3, PYGO2, WDR74, KLHL26, SRSF12, KLK8, FAN1, ESF1, CYB5R3, STK4, PIGO, MACF1, CA8,
SLC24A1, NBPF11, ANXA1, FMR1, TOPBP1, ELMOD2, NBN, METRNL, GLRX2, PSMA8, MAB21L3, CCDC47, CHMP5, RPL36, INTS13, RO60, PDK3, LMAN2, TANK, HDHD5, MAFB, PYCR2, SKP1, TMBIM1, PRPF38A,
MAP2K5, OLIG1, ABHD18, SNRPC, UBE2L5, PRELID3B, AOAH, MORC4, BLVRB, ANAPC7, OOEP, KCTD16, HARS2, TWNK, DNAH7, SIRPG, NOP58, TTC39A, CEP295, LMO2, CFAP119, RAPGEF4, COX19, GLB1L2, RTF2,
TRBV20OR9-2, ZNF302, MTTP, HSF2BP, RPL23, FRK, IPO7, KLF14, ADAMTS18, VSIG10, TRIM9, DCDC2, UBE2M, NOL4, ZNF91, KANTR, PCDH10, HEATR5B, ZC3H11D, CLEC1A, RNF214, CENPBD1P, PRRT2, UBE2L3, TADA3,
DDX3X, AMOT, ODF2, CSRNP1, ZFAND6, CD37, ARHGAP11B, SZRD1, FAM174C, IMP4, KLHL36, BBS9, CRELD2, SRPRB, PTPMT1, ANKRD10, METRN, CRB2, IGF1, SNX17, SCRIB, TMEM72, DRC12, PFKFB3, NUSAP1,
ZNF790, GOT1, GDE1, NANOS3, CDK2AP1, MLLT1, ENDOV, ZCCHC18, SPTB, CARNMT1, SMARCC1, TSC22D1, FOXO1, TNRC6A, PROCA1, ZNF397, FA2H, ADSS2, ARAP2, TATDN1, SENP8, IFT27, FBXL5, ZBTB44, KCNH8,
ANKAR, NDUFAF1, TRAPPC5, MGAT2, MAPK8, SACK1D, ABHD6, NRM, NAT9, GALM, AKAP19, MIF, SNRPB2, LRRC4C, GADD45B, ITGAV, TFPT, AASS, AGPAT2, ATP23, MFN1, ADGRG7, ANKRD16, RNF6, TBC1D19,
TIMMDC1, ABCA5, SPTSSB, ARL5C, MARCHF10, RASL11A, KIF20B, RAB5A, FSD1, NPAS4, USP9X, PDE4B, RAB33B, KCNAB2, LARP1B, MAFF, CCT2, NUCLEOLIN, BAZ2A, KNSTRN, ZNF717, PLAC8, TINAG, MCM2, HSD17B10,
MRPL57, TYMP, SMIM7, C1orf52, ZNF750, ANKRD11, RPL41, WNT11, CCNF, ANKRD34A, ZNF394, RAPGEF3, IFT80, PIAS4, RPGR, THUMPD1, LRP6, SPINK2, LCORL, FKBP1A, DNAH10, CCDC82, FBXL8, NECTIN3, ZNF19,
RING1, H1-0, MT2A, ABI3, KRTAP3-1, ZFYVE27, C22orf23, ZFP91-CNTF, COA6, AKR1C3, SLCO1C1, STC2, ASXL3, ACER1, GREM2, ELOVL5, APMAP, SLC25A3, RPS2, HMG20A, AATF, SF3B1, ZNF189, TESPA1, ERI3,
EZH2, ZBTB47, DDA1, CLTC, SPMAP2, CLCNKB, SPNS1, NOL11, IFT81, TTLL13, PTPN13, ZNF460, BLZF1, ITPRID2, CDH6, DUS1L, FBL, PLEKHG2, RPRM, MAVS, C1orf116, PGBD3, MEA1, ANKRD28, ACVR2B,
F10, RAB9A, ERCC3, TMEM167B, NUAK1, CUTA, VTI1B, AGXT, KDM1A, GTF2B, AP3B2, ZNF33A, VASN, LIAT1, ASB1, WFDC13, DOT1L, CDC20B, MCM8, RAB11B, SNRPG, IQCE, PRH1, SLU7, GATC,
RALY, FARS2, FAM149B1, FARSA, ILF2, BRD4, GTPBP1, ACTR3C, HOXB3, SPRY2, TPPP3, RMND1, U2AF1L4, DCUN1D3, ZNHIT2, TMEM132A, MUC15, ZNF568, SMG8, CENPQ, ZNF669, TBC1D2B, PTP4A2, ITPRIPL2, DLEU1,
PLLP, CDK5RAP3, SCYL1, RSRC2, KIAA0825, ZNF343, GNA11, SYNGAP1, TENT5B, NOL8, DLG4, MAML2, HLCS, SEC22B, MTFR1L, TEDC2, PRKAG2, WDR87, CLDN16, ZNF529, FBXO41, DPEP1, TRMT10A, CPE, PPRC1
